Disease: Inherited epidermodysplasia verruciformis
Species: Homo sapiens
Database: Orphanet rare diseases and associated genes
Description: Epidermodysplasia verruciformis (EV) is a rare inherited genodermatosis characterized by chronic infection with human papillomavirus (HPV) leading to polymorphous cutaneous lesions and high risk of developing non melanoma skin cancer.
Identifier: ORPHA:302
Parent terms: is a Genetic immune deficiency with skin involvement; is a Inherited cancer-predisposing syndrome; is a Genetic susceptibility to infections due to particular pathogens; is a Immune deficiency with skin involvement

Associated genes (4):
- CIB1 (calcium and integrin binding 1): disease-causing germline mutation(s), PMID:30068544
- IL7 (interleukin 7): disease-causing germline mutation(s), PMID:25981006
- TMC6 (transmembrane channel like 6): disease-causing germline mutation(s) (loss of function), PMID:12426567
- TMC8 (transmembrane channel like 8): disease-causing germline mutation(s) (loss of function), PMID:12426567
